cellular pigment accumulation
Danio rerio, ZFIN single-gene phenotypes, by affected structure or process

The aggregation of coloring matter in a particular location in a cell, occurring in response to some external stimulus.

Identifier: GO:0043482
Parent terms: is a cellular pigmentation; is a pigment accumulation; is a cellular response to stimulus
Child terms with annotated genes: pigment granule maturation (1)
Aspect: biological process

Genes whose perturbation gives this phenotype (10):
- atoh7 (atonal bHLH transcription factor 7): (arrested) atoh7<th241/th241> ZDB-PUB-970210-32
- drp: (arrested) drp<tr256/tr256> ZDB-PUB-970210-32
- fam: (arrested) fam<te267/te267> ZDB-PUB-970210-32
- mac: (arrested) mac<tj19e/tj19e> ZDB-PUB-970210-32
- pdhb (pyruvate dehydrogenase E1 subunit beta): (arrested) pdhb<tc22/tc22> ZDB-PUB-970210-32; (arrested) pdhb<tp89/tp89> ZDB-PUB-970210-32
- sum: (arrested) sum<tr6/tr6> ZDB-PUB-970210-32
- unm_tc327c: (arrested) unm_tc327c<tc327c/tc327c> ZDB-PUB-970210-32
- unm_tj218: (arrested) unm_tj218<tj218/tj218> ZDB-PUB-970210-32
- unm_tm97c: (arrested) unm_tm97c<tm97c/tm97c> ZDB-PUB-970210-32
- zwa: (arrested) zwa<tj213/tj213> ZDB-PUB-970210-32; (arrested) zwa<tp93/tp93> ZDB-PUB-970210-32

Further genes annotated to more specific terms (1):
atp6v0d1
